protein depolymerization
Rattus norvegicus, Gene Ontology annotations

The process in which protein polymers, compounds composed of a large number of component monomers, are broken down. Depolymerization occurs by the successive removal of monomers from an existing poly- or oligomeric protein.

Identifier: GO:0051261
Synonyms: protein polymer breakdown; protein polymer catabolic process; protein polymer catabolism; protein polymer degradation
Parent terms: is a protein-containing complex disassembly
Child terms with annotated genes: microtubule depolymerization (21); actin filament depolymerization (12)
Aspect: biological process
Evidence codes: ISO sequence orthology

Genes annotated directly (1):
- Vps4b (vacuolar protein sorting 4 homolog B): involved in, ISO

Further genes annotated to more specific terms (33):
Dstn, Katnb1, Ccsap, Kif2c, Sgk1, Aqp2, Ccn2, Kif18b, Stmn2, Ppp1r9b, Smn1, Cfl1, Mical2, Gsn, LOC102546674, Nckap5l, Stmnd1, Stmn1, Kif18a, Arhgef1, Stmn4, Kif19, Rhoa, Mical1, Twf1,
Wdr1, Cfl2, Vil1, Kif24, Stmn3, Mical3, Kif2b, Htt
